microRNA set: AC073321.5
Species: Homo sapiens
Database: miEAA, NPInter mature

microRNAs (1):
hsa-miR-106a-3p
